# regulation of semaphorin-plexin signaling pathway

Organism: Sus scrofa
Source: Gene Ontology annotations
Aspect: biological process
Evidence codes: IEA electronic annotation

Any process that modulates the frequency, rate or extent of semaphorin-plexin signaling pathway.

Genes annotated directly (1):
- GDNF (glial cell derived neurotrophic factor): involved in, IEA

Further genes annotated to more specific terms (1):
HAND2

Identifier: GO:2001260
Synonyms: regulation of semaphorin-plexin signalling pathway
Parent terms: is a regulation of signal transduction
Regulates: regulates semaphorin-plexin signaling pathway
Child terms with annotated genes: positive regulation of semaphorin-plexin signaling pathway (1)
